# Sacral agenesis

Organism: Homo sapiens
Source: DisGeNET, all sources
Class: Congenital Abnormality

Score 0.3 or more (7):
- VANGL1 (VANGL planar cell polarity protein 1)
- FUZ (fuzzy planar cell polarity protein)
- TBXT (T-box transcription factor T)
- ZIC3 (Zic family zinc finger 3)
- VANGL2 (VANGL planar cell polarity protein 2)
- PCSK5 (proprotein convertase subtilisin/kexin type 5)
- GDF6 (growth differentiation factor 6)

Score 0.1 to 0.3 (5):
FANCB, PTH1R, RYR1, CCL2, HAAO

Score below 0.1, mostly text-mined (3):
MNX1, SHH, TBX1

UMLS: C0344490
